# extracellular matrix disassembly

Organism: Homo sapiens
Source: Harmonizome dataset GO Biological Process Annotations 2023
Set type: biological process
Association: gene-biological process associations from curated gene annotations
Measurement: association by literature curation

A process that results in the breakdown of the extracellular matrix. (Gene Ontology, GO_0022617)

Genes (45):
- ADAM10 (ADAM metallopeptidase domain 10)
- ADAM15 (ADAM metallopeptidase domain 15)
- ADAM8 (ADAM metallopeptidase domain 8)
- ADAMTS15 (ADAM metallopeptidase with thrombospondin type 1 motif 15)
- ADAMTS4 (ADAM metallopeptidase with thrombospondin type 1 motif 4)
- ADAMTS5 (ADAM metallopeptidase with thrombospondin type 1 motif 5)
- CAPG (capping actin protein, gelsolin like)
- CMA1 (chymase 1)
- CTSG (cathepsin G)
- CTSK (cathepsin K)
- CTSS (cathepsin S)
- CTSV (cathepsin V)
- ELANE (elastase, neutrophil expressed)
- EXOC8 (exocyst complex component 8)
- FLOT1 (flotillin 1)
- FURIN (furin, paired basic amino acid cleaving enzyme)
- GSN (gelsolin)
- HPN (hepsin)
- KIF9 (kinesin family member 9)
- KLK4 (kallikrein related peptidase 4)
- KLK5 (kallikrein related peptidase 5)
- KLK7 (kallikrein related peptidase 7)
- LAMC1 (laminin subunit gamma 1)
- LCP1 (lymphocyte cytosolic protein 1)
- MMP1 (matrix metallopeptidase 1)
- MMP10 (matrix metallopeptidase 10)
- MMP11 (matrix metallopeptidase 11)
- MMP12 (matrix metallopeptidase 12)
- MMP13 (matrix metallopeptidase 13)
- MMP14 (matrix metallopeptidase 14)
- MMP15 (matrix metallopeptidase 15)
- MMP19 (matrix metallopeptidase 19)
- MMP2 (matrix metallopeptidase 2)
- MMP3 (matrix metallopeptidase 3)
- MMP7 (matrix metallopeptidase 7)
- MMP8 (matrix metallopeptidase 8)
- MMP9 (matrix metallopeptidase 9)
- NOXO1 (NADPH oxidase organizer 1)
- PLG (plasminogen)
- PRSS1 (serine protease 1)
- PRSS2 (serine protease 2)
- SH3PXD2B (SH3 and PX domains 2B)
- TMPRSS6 (transmembrane serine protease 6)
- TPSAB1 (tryptase alpha/beta 1)
- WASHC1 (WASH complex subunit 1)

Link: http://amigo.geneontology.org/amigo/term/GO_0022617
